Organism: Homo sapiens
Source: GeneSigDB
Tissue: Development
Study organism: Human
Platform: Custom cDNA Array
Source paper: PMID 16470729, Table11

Genes (9):
- SLMAP (sarcolemma associated protein)
- EDN3 (endothelin 3)
- SFRP4 (secreted frizzled related protein 4)
- HS6ST1 (heparan sulfate 6-O-sulfotransferase 1)
- ITGA10 (integrin subunit alpha 10)
- ARAF (A-Raf proto-oncogene, serine/threonine kinase)
- EXTL1 (exostosin like glycosyltransferase 1)
- ADAMTS2 (ADAM metallopeptidase with thrombospondin type 1 motif 2)
- FN1 (fibronectin 1)

Signature: Development_Farina06_10genes
Table 1. Selected underexpressed genes which might be associated with increased NT in euploid fetuses
